# Follicular Neoplasm

Organism: Homo sapiens
Source: Harmonizome dataset DisGeNET Gene-Disease Associations
Set type: disease
Association: gene-disease associations curated from genetic association studies
Measurement: genetic association by data aggregation from genome-wide association and other genetic association studies

Genes (67):
ANO1, ARG2, B3GAT1, BCL10, BCL2, BCL2L1, BNIP3, BRAF, BUB1B, CA9, CALB2, CALCA, CCDC6, CD34, CDKN2A, CRYL1, DDIT3, EIF1AX, ERBB2, EZR, F9, FBLIM1, GATA3, GFM1, GJA1,
GLS, GLUD1, GOPC, GORASP1, GSTP1, GSTT1, H6PD, HMGA2, HRAS, KRT19, KRT20, MAP1LC3B, MAP4K3, MCL1, MYB, NCAM1, NME1, NRAS, PAX8, PCNA, PPARG, PRDX1, PRDX6, PTCH1, PTEN,
RELA, RET, SERINC5, SFN, SLC16A3, SLC16A4, SOX10, SYT1, TACSTD2, TAS2R38, TERT, TIE1, TP53, TPO, TSHR, UGDH, WNK1

Link: https://www.disgenet.org/browser/0/1/0/C0474808
